microRNA set: Rnf168
Species: Mus musculus
Database: miEAA, miRTarBase mature

microRNAs (20):
- mmu-miR-495-3p
- mmu-miR-503-5p
- mmu-miR-497a-5p
- mmu-miR-3110-5p
- mmu-miR-1264-3p
- mmu-miR-15b-5p
- mmu-miR-3473c
- mmu-miR-3087-3p
- mmu-miR-3071-5p
- mmu-miR-1192
- mmu-miR-5125
- mmu-miR-717
- mmu-miR-15a-5p
- mmu-miR-195a-5p
- mmu-miR-16-5p
- mmu-miR-1907
- mmu-miR-322-5p
- mmu-miR-493-3p
- mmu-miR-5119
- mmu-miR-3470b
